Gene list: hyperlipidemia
Species: Mus musculus (genes given as human orthologs)
Database: Harmonizome dataset MPO Gene-Phenotype Associations
Description: Abnormally high level of lipids in blood.. Conditions with excess LIPIDS in the blood. (Experimental Factor Ontology, EFO_0003774)
Link: http://www.informatics.jax.org/searches/Phat.cgi?id=MP:0001548
Set type: phenotype
Association: gene-phenotype associations from phenotyping studies of knockout mice
Measurement: association by various assays depending on phenotype

Genes (16):
ACOX1, APC, APOE, CAVIN1, CPT1C, CYB5R4, DLK1, KDM3A, LEPR, LPL, NOS3, PPARG, RASA3, RRM2B, SLC37A4, WRN
